STAT4 (Homo sapiens): relations recorded in curated interaction databases

STAT4 interacts with ADRB2 (BioGRID) [PMID 24561123]; ALMS1 (IntAct/BioGRID) [PMID 35140242]; BCL7A (IntAct/BioGRID) [PMID 35140242]; CREBBP (HPRD) [PMID 14660657]; CRK (IntAct/BioGRID) [PMID 25814554]; DIS3L (IntAct/BioGRID) [PMID 35140242]; ECH1 (IntAct/BioGRID) [PMID 35140242]; FLOT1 (IntAct/BioGRID) [PMID 35140242]; FLOT2 (IntAct/BioGRID) [PMID 35140242]; IL12RB1 (HPRD) [PMID 10415122]; IL12RB2 (IntAct/BioGRID/HPRD) [PMID 9890938, 10415122]; JUN (BioGRID/HPRD) [PMID 11801649]; KLF11 (IntAct) [PMID 32814053]; KMT2D (IntAct/BioGRID) [PMID 35140242]; LAMTOR5 (IntAct) [PMID 22740693]; MAP2K6 (HPRD) [PMID 10961885]; MAPK14 (HPRD) [PMID 10961885]; NMI (BIND/IntAct/HPRD) [PMID 9989503]; NUP58 (IntAct) [PMID 32814053]; NUP62 (IntAct/BioGRID) [PMID 35140242]; PCGF1 (IntAct/BioGRID) [PMID 35140242]; PDLIM2 (BioGRID) [PMID 15963787]; PIAS2 (BioGRID/HPRD) [PMID 12716907]; POLDIP3 (IntAct/BioGRID) [PMID 35140242]; PWP1 (IntAct/BioGRID) [PMID 35140242].
STAT4 interacts with RPL36 (IntAct) [PMID 31585087]; SEC16A (IntAct/BioGRID) [PMID 35140242]; SEC23B (IntAct/BioGRID) [PMID 35140242]; SEC24A (IntAct/BioGRID) [PMID 35140242]; SEC24B (IntAct/BioGRID) [PMID 35140242]; SH2D1B (IntAct/BioGRID) [PMID 25814554]; SMG7 (IntAct/BioGRID) [PMID 35140242]; STAT1 (IntAct/BioGRID) [PMID 21826217, 33961781, 35140242]; STAT3 (HPRD) [PMID 15522880]; TFAM (IntAct/BioGRID) [PMID 35140242]; TKT (BioGRID) [PMID 26344197]; TRIM28 (BioGRID) [PMID 18037959]; UCHL1 (BioGRID) [PMID 32120844]; WDCP (IntAct/BioGRID) [PMID 35140242]; ZNF136 (BioGRID) [PMID 33961781]; ZNF467 (HPRD) [PMID 12426389].
STAT4 is in a complex with STAT1 (IntAct) [PMID 12039028, 14681455, 24058793]; STAT3 (IntAct) [PMID 12039028, 14681455, 18238793, 24058793].